# macular retinal edema

Organism: Homo sapiens
Source: Harmonizome dataset DISEASES Text-mining Gene-Disease Association Evidence Scores
Set type: disease
Association: gene-disease associations from automated text-mining of biomedical literature
Measurement: association by text-mining

Genes (108):
VEGFA, INS, ICAM1, CTXN2, PDE6A, OCLN, STK38, PDE6B, PLAT, IL6, SFPQ, CDH9, MSTO1, ALB, CD4, MFRP, RGR, PDE6G, BAK1, CDC5L, PDGFC, ACE, MRAP, SNRNP40, CCNDBP1,
CAPN5, HLA-C, IFNB1, CCL2, PRRC2A, SCNN1D, SLC25A3, PADI4, DHCR7, CXCL10, PLEKHN1, KDR, DPT, PGF, TNFRSF1B, HAT1, AURKAIP1, CLDN5, TJP1, NRP1, FBXO7, CA14, FLT1, PTPRJ, IGF1,
PEX19, NADK, SST, GRAP2, ADCY8, TJP2, SLC16A4, CA4, HEYL, GPNMB, BLOC1S6, SIX5, OAT, CYGB, COL18A1, PIGF, HLA-DMA, TNF, RNGTT, PRB3, CACNA1B, ANGPT1, NR2E3, DHDH, VIT,
PBK, FGF1, TREX1, CYP4V2, IFNA2, DHX9, AKR1B1, MBTPS1, CXCL12, KCNJ10, IMPDH1, BCR, SLC3A1, ITGAL, SSTR1, HBA1, BTC, ANGPTL4, CRB1, HBA2, TNFRSF21, CCL5, GART, IVD, SLC17A5,
LYZ, BEST1, NDUFA5, SSTR2, ASPSCR1, WRN, CCL4, ERAS
